microRNA set: mir-943
Organism: Homo sapiens
Source: miEAA, miRBase Family precursor

microRNAs (1):
- hsa-mir-943
